# ASCL2 (achaete-scute family bHLH transcription factor 2)

Organism: Homo sapiens
Source: ChEA3, GTEx co-expression library
Content: the 300 genes whose expression follows the factor's most closely across GTEx samples

Co-expressed genes (300):
FAM110A, PNPLA1, TNFRSF18, SH3BP1, ZBTB7B, LAMTOR4, LINC01550, PYCARD, RPS6KB2, BLOC1S3, KCNK7, EFNA4, MARK2, KLC3, AP5Z1, SLC46A2, AATBC, TMEM154, NOD2, STARD5, ADAT3, N4BP1, REEP4, TET3, XCR1,
MPZL3, DEF6, PRKD2, THEM5, SH3BP2, GNB2, LIMK2, NBEAL2, TINCR, WFDC5, LINC02247, KRT23, LY6G6C, GATA3, HS3ST6, VAV3, ACER1, LIPM, KRTDAP, NKPD1, PIGC, MPIG6B, DGKA, BPIFC, LTB4R,
POU2F3, TESK2, GJB3, LGALS7, DMKN, GJB4, TEN1, COL17A1, SDR9C7, TUT7, RDH12, TLE3, BCL11B, BRMS1, CD1A, TUFT1, SLC39A2, FOXN1, TMEM102, TMPRSS13, PLA2G4F, KRT80, ALOX12B, POF1B, NIPAL4,
RNF135, ALOXE3, ANO9, SBSN, DEGS2, SERPINA12, CTDP1, DLX5, CBX4, CYP4F22, METRNL, ADGRF4, KRT1, DEGS1, CTNNBIP1, TGM5, MYCL, GAL3ST4, CAMSAP3, IL20RB, ABCA12, TFAP2A, LIPN, AADACL2, SIRT7,
APRT, KRT10, RNF39, SDR42E1, ETV3, RNF227, PGAP2, ADGRF2P, LGALSL, LINC00640, C14orf93, RNF167, EFNA3, LORICRIN, XKRX, TLCD3A, AXIN1, NDEL1, EDDM13, SYTL1, UNC93A, SERPINB8, CLEC2A, BNIPL, LIPK,
PKP1, CASP14, ZNF750, LYPD5, KLK5, CHP2, ABHD12B, KPLCE, TREX1, EPHX3, PLP2, BLMH, DEDD2, RAPGEFL1, SPPL3, IL37, DSG1, CDSN, PERP, ADCK2, PGLS, ASPRV1, MAP3K1, STX10, PSAPL1,
IL20RA, LINC00649, MAPK13, RAB3D, TMEM45A, KLF3, IL17RE, SH2D3A, GSDMA, SLC61A1, SEMA4A, CCDC137, IGFL3, TSPO, CALML5, TRADD, FKBPL, SERPINB7, HOXC13-AS, RHBDF2, DSC3, CERS3, ARMC7, LRIT2, DSC1,
JUP, MGME1, ACVR1B, SACK1C, RALBP1, OSTF1, PPP4C, CDHR1, SACK1G, TREX2, SMAD5-AS1, NECTIN4, FCHO1, CASP2, TET2, OTX1, KRT77, INKA1, CAPNS2, CAPG, GJB5, CBLC, DSP, MROH6, CARD14,
LINS1, TBC1D10A, KLK7, LSP1, FRAT2, SERPINB5, SH3BGRL3, RAB8A, BORCS6, NAPRT, HCP5, CCDC12, EPHB3, PARD6G, EMB, CLN3, CLDN1, TSLIG3C, IL18, RAB40C, ANKRD13D, DLX3, GATAD2A, LYPD6B, TBC1D2,
TCHP, OSBPL2, SAPCD1, IL36B, HPSE, LTB4R2, SRPK1, KPRP, IFFO2, INAVA, EXPH5, TP63, PUSL1, TEPSIN, F2RL1, KRT14, WNT4, BICD2, GAN, WNT3, ARF6, LINC01805, ZNF385A, LCE2B, TOP6BL,
ANKRD35, SACK1B, LINC01254, ATG16L2, LFNG, TFAP2C, IRF6, DAGLB, ARHGEF5, ZNF296, RIPK3, LAMB4, TRAPPC14, TRIM29, STXBP2, UGT3A2, FOXP3, ZNF394, RNF113A, ZNF276, DTX2, KRT73-AS1, CD207, TMEM254, PKP3,
ELOVL1, TRAPPC6A, ARHGEF19, SP6, CWH43, ABT1, GGT6, FCHSD1, SART1, ZDHHC12, PGLYRP3, RPS6KA1, RAB35, LCE1C, CD44, ACAD9, ABHD5, PLA2G4E, HLA-DQB2, KLRF2, ARHGAP30, TRIM35, HOPX, VPS33B, IL36RN
